# gemcitabine

Organism: Homo sapiens
Source: DSigDB
Evidence: approved drug, PubChem bioassay activity

Targets (1):
- DCK (deoxycytidine kinase): Km 1.4 uM
